type 5 melanocortin receptor binding (GO:0031783)
Homo sapiens, miEAA, GO Annotations indirect mature

microRNAs (1):
hsa-miR-21-5p
